regulation of release of sequestered calcium ion into cytosol
Homo sapiens, miEAA, miRPathDB GO Biological process mature

microRNAs (2):
hsa-miR-6835-3p, hsa-miR-185-5p
